Organism: Homo sapiens
Source: Harmonizome dataset GO Biological Process Annotations 2025
Set type: biological process
Association: gene-biological process associations from curated gene annotations
Measurement: association by literature curation

Genes (23):
- DAGLA (diacylglycerol lipase alpha)
- PLA2G15 (phospholipase A2 group XV)
- TPGS1 (tubulin polyglutamylase complex subunit 1)
- DGAT2 (diacylglycerol O-acyltransferase 2)
- DGKH (diacylglycerol kinase eta)
- MOGAT2 (monoacylglycerol O-acyltransferase 2)
- APOA2 (apolipoprotein A2)
- PLCE1 (phospholipase C epsilon 1)
- DGKI (diacylglycerol kinase iota)
- DAGLB (diacylglycerol lipase beta)
- DGKA (diacylglycerol kinase alpha)
- DGKE (diacylglycerol kinase epsilon)
- DGKZ (diacylglycerol kinase zeta)
- MOGAT1 (monoacylglycerol O-acyltransferase 1)
- PNPLA2 (patatin like domain 2, triacylglycerol lipase)
- GPAM (glycerol-3-phosphate acyltransferase, mitochondrial)
- LIPE (lipase E, hormone sensitive type)
- DGKK (diacylglycerol kinase kappa)
- DGKQ (diacylglycerol kinase theta)
- DGAT1 (diacylglycerol O-acyltransferase 1)
- DGKD (diacylglycerol kinase delta)
- DGKG (diacylglycerol kinase gamma)
- DGKB (diacylglycerol kinase beta)

Set: diacylglycerol metabolic process
The chemical reactions and pathways involving diacylglycerol, a glyceride in which any two of the R groups (positions not specified) are acyl groups while the remaining R group can be either H or an alkyl group. (Gene Ontology, GO_0046339)
Link: http://amigo.geneontology.org/amigo/term/GO:0046339
